hydrolase activity, acting on carbon-nitrogen (but not peptide) bonds
Caenorhabditis elegans, Gene Ontology annotations

Catalysis of the hydrolysis of any carbon-nitrogen bond, C-N, with the exception of peptide bonds.

Identifier: GO:0016810
Parent terms: is a hydrolase activity
Child terms with annotated genes: hydrolase activity, acting on carbon-nitrogen (but not peptide) bonds, in linear amides (40); hydrolase activity, acting on carbon-nitrogen (but not peptide) bonds, in cyclic amides (10); hydrolase activity, acting on carbon-nitrogen (but not peptide) bonds, in linear amidines (2); hydrolase activity, acting on carbon-nitrogen (but not peptide) bonds, in cyclic amidines (16); deaminase activity (15)
Aspect: molecular function
Evidence codes: IBA biological aspect of ancestor; IEA electronic annotation

Genes annotated directly (1):
- Y55D5A.3 (N-acylethanolamine-hydrolyzing acid amidase subunit beta): enables, IBA

Genes annotated directly: enables, IEA (9):
amdh-1, cpin-1, unc-33, lgx-1, F59B2.3, dhp-1, dhp-2, pyr-1, nit-1

Further genes annotated to more specific terms (61):
R04B3.2, hda-11, C10C5.5, qns-1, faah-2, C10C5.3, dao-3, faah-1, hda-2, pnc-2, glna-2, adr-2, faah-5, nft-1, R06C7.6, cdd-2, faah-6, gda-2, hda-3, asah-2, adr-1, hda-1, png-1, adah-1, atic-1,
try-8, ZK643.2, ampd-1, hda-10, cat-4, cdd-1, hda-6, glna-1, C27A7.5, F43G6.17, mrt-1, adal-1, glna-3, gda-1, K07E3.4, faah-3, asah-1, argn-1, D2005.1, C06A6.4, Y38F2AR.12, hda-5, C23G10.2, JC8.4, R09H10.3,
C10C5.4, pnc-1, ZK697.8, hda-4, faah-4, C44E12.1, Y41D4A.6, upb-1, W02F12.2, pigl-1, T03F6.3
